medial longitudinal fascicle
Drosophila melanogaster, Alliance of Genome Resources curated wild-type expression

Longitudinal fascicle of the larval ventral nerve cord that is located close to the midline.

Identifier: FBbt:00005908
Parent terms: is a larval longitudinal connective
Child terms with annotated genes: DM fascicle (1); VM fascicle (1)

Genes expressed here (5):
- Sdc (Syndecan): (embryonic stage 16, protein expression) PMID:15043815
- dlp (dally-like): (embryonic stage 16, protein expression) PMID:15043815
- Lk6 (Lk6 kinase): (third instar larval stage, in situ reporter)
- robo1 (roundabout 1): (embryonic stage 16, protein expression) PMID:15043815
- ap (apterous): (embryonic stage, in situ reporter) PMID:15282154

Further genes annotated to more specific terms (1):
bon
